# Akathisia

Organism: Homo sapiens
Source: Human Phenotype Ontology gene annotations

A state of motor restlessness, usually in the lower extremities, that is often but not always accompanied by a subjective sense of inner restlessness, an urge to move, and anxiety or dysphoria.

Genes with this phenotype in their diseases (1):
- PI4K2A (phosphatidylinositol 4-kinase type 2 alpha): neurodevelopmental disorder with hyperkinetic movements, seizures, and structural brain abnormalities (OMIM:620732, 4/4)

Further genes annotated to more specific terms (29):
AIP ATXN7 CNBP CTSH DNAJC6 FTL FXN GPR101 HCRT HLA-DQB1 HLA-DRB1 HTRA2 LRRK2 MFN2 MOG NEFL P2RY11 PARK7 PINK1 PODXL PRKN PTPA SNCA SPTAN1 SYNJ1
TNFSF4 UCHL1 VPS13C ZNF365

Identifier: HP:0031943
Parent terms: is a Restlessness; is a Involuntary movements
Child terms with annotated genes: Restless legs (29)
